Organism: Mus musculus
Source: Enrichr library MGI Mammalian Phenotype Level 3
Set type: genes associated with a phenotype

Genes (1159):
Apbb1, Hspa1b, Mgat4a, Por, Polg, Cav1, Atp7a, S1pr1, Mafb, Orai1, Sirt1, Cenpa, Ivns1abp, Plast1a, Rel, Anxa7, Apoe, Ass1, FPW, Cib1, SKC10, Park7, mt-Nd2, Thbs2, Shc1,
Cdc7, Pex7, C5ar2, Nr1h2, Pctp, Etv2, Mterf3, Eif4g2, Spout1, Ikbkb, Gab1, Rad51d, Clasp2, Bnip3l, Syvn1, Arid4a, Ddx17, Crybb2, Prkdc, Tmpo, Ovol2, Rapop3, Lemd3, Cdk2ap1, Polk,
Ids, Cdkn1b, Robo4, Atp7b, Kras, Ckm, Acss1, Cdkn2a, Lhx4, Ranbp2, Rb1cc1, Fancm, Lyst, Rasgrf1, Extl3, Mapkapk2, Hsp90b1, Ddx25, Ptges3, Casp8, Mcm6, Ilf3, Fshr, Flt3, Stat3,
Foxo3, Kat8, Eng, Gria2, Jund, Palld, Mcm2, Lclat1, Slc25a12, Tfam, Fgfr2, Fcs1, Dok1, Cth, Gfap, Clcn7, Atg9a, Pdgfra, Syne2, Smchd1, Rbbp6, Notch1, Mdm4, Bloc1s5, Cadps,
Serpinb9, Plrg1, Msra, Syce1, Cops5, Terc, Upf1, Fadd, Cebpb, Eef1a2, Recql4, Zmiz1, Tex12, Fn3k, Ccdc47, Reg2, Ate1, Git2, Bmp8b, Nkx2-3, Coq7, Hgs, Ccn1, Dclre1a, Plp1,
Fign, Morf4l1, Il1r1, Pstpip2, Acadvl, Sh3glb1, Ctnna1, Glipr1, Chi3l1, Pnp, Antxr2, Stat1, Xiap, Ubr5, Sim1, Dsg3, Nupr1, Pak4, Plk2, Dusp6, Slc25a19, Sall1, Slc4a2, Parp1, Akt1,
Bace1, Klf6, Mif, Prmt2, Mcm7, Abhd2, Xist, Abca1, Supt20, Fkbp8, Polq, Tyk2, Tns1, Igh-V, Sulf2, Txnrd2, Bid, Kdm1a, Cyp19a1, Cdh1, Mdm2, Rag2, Mir451a, Bmpr1a, Hnf4a,
Pthlh, Dlc1, Pnpla8, Ap3d1, Rb1, Ptgs1, Eps8, Yy1, Ep300, Edar, Ikbkg, Idua, Ppp4c, Atrx, Rad54l, Bak1, Dmtf1, Lama1, Tubg1, Adipoq, Terf2ip, Brd2, Nfkb2, Ahsp, Lyz2, Cks1b,
Mre11a, Aptx, Ikbke, Gstz1, Sfn, Slc25a4, MIR106B-25, Parp2, Ro60, Grid2, Cdk11b, Nit1, Ewsr1, Tal1, Antxr1, Gadd45gip1, Kcnma1, Smdq3, Ralbp1, Eif2ak2, Smdq2, Gjc1, Spint1, Nkx3-2, Sgms2,
Traf2, Zmpste24, Perp, Egln2, Galc, Lig1, Usp47, Fntb, Rln1, Atg4c, Atf6, Mapk14, Jag1, Cert1, Hells, Ero1a, Kcnj6, Tfb1m, Rassf1, Ehd1, Atf1, Stk11, Cdx2, Apoa1, Gata1,
Schip1, Rad50, Mfn2, Egfr, Nthl1, H19, Lbr, Csk, Nbn, Fcs3, Nipbl, Cdc25a, Tymp, Manba, Pdgfrb, Prdx3, Map2k1, SHALI1, Timp3, Mybl2, Map3k5, Diaph1, Smarcb1, Mib1, Rlim,
Ppargc1b, Gata6, DBLR, Gucy1b1, Rif1, Fas, Dmd, Psme3, Pmaip1, Il2rg, SHALI5, Hp, Rapop1, Dab2ip, Rigi, Ppp1r15a, Pdss2, Mapkap1, Hmgn1, Msh3, Magoh, Vav2, Tnfrsf10b, Fndc3b, Dnmt1,
Notch2, Nnt, Use1, Ighm, Pafah2, Pms2, Mrtfa, Gdf11, Nos1, Zfand2a, Pitpna, Tpbg, Brca2, Cul7, Nkx3-1, Fus, Smn1, Wt, Prkn, Acacb, Gpsm2, Rbbp8, Slc20a1, Htra2, Slc12a6,
Gigyf2, Xrcc2, Rad51, H2ax, Tpt1, Daxx, Clcn6, Ap2m1, Atf2, Muc2, Kmt5a, Fgf8, Rnf8, App, Cdca8, H1f2, Foxl2, Cul3, Ubd, Fbxo5, Usp1, Tead1, Apex2, Txn2, Apaf1, Mapt,
Lama5, Radsvq1, Cbx2, Nfya, Cacna1a, Abcg1, Snca, Per2, Slc7a11, Cnbp, Mcph1, Nod2, Abca12, Irs2, Ercc6, Eif6, Arcn1, Adm, Hspa1a, MIR106A-363, Fth1, Ins1, Pax3, Cd74, Dlx5,
Becn1, Pex13, Modm, Espl1, Stil, Itprip, Sall4, Kat14, Mfge8, Cul4a, Prdm9, Cd151, Ptpn9, Nfe2l1, Nrf1, Sptlc2, Xpc, Gnpnat1, Tsc2, Gamt, Hand2, Prkaa1, Mlh1, Pdyn, Atm, Gmnn,
Cycs, Cbs, Mir143, Ppif, Tcof1, Irf3, Pon2, Cd200, Ubc, Prdx4, Hipk2, Plk1, Skp2, Pacs2, Slc26a1, Ucp1, Rapgef2, Hdac1, Mir144, E2f4, Sin3b, Itpr1, Lamtor2, Mxi1, Smpd1,
Fen1, Dnase1, Dsg2, Mta1, Ip6k2, Gclc, Ercc1, Nfatc1, Prdx1, Arid5b, Nusap1, Casp7, Pttg1, Lum, Gpx4, Hccs, Sulf1, Phb2, Gfra1, Map4k5, Foxg1, Rpa1, Itgb3, Diablo, Ctsz,
Cimap3, Tgif1, Pten, Nrp2, Rapgef6, Recql5, Zmynd15, Senp1, Cysltr1, Fxn, Dock2, Plat, Dsp, Ssbp3, Asz1, Ddr2, Sesn2, Chek2, Bub3, Cflar, Nfe2l2, Tsn, Bmi1, Ajuba, Uaca,
Pdx1, Hexb, Irs1, Sv2a, Chd4, Fgf6, Hsf1, Tsix, Tob1, Med24, Igf2bp1, Atg5, Prkar1a, Itgam, Nr1h3, Pawr, G2e3, Chuk, Bax, Ifih1, Ddb2, Rptor, Col1a1, Eif2ak3, Fancc,
Dll4, Skil, Zfp36l1, Tiam1, Aebp1, Dad1, Foxa2, Msrb1, Pnpla6, Flnb, Chfr, Npc1, Ilk, Egr1, Axl, Phactr4, Morc1, Zfp830, Sel1l, Nr4a2, Hus1, Trp53bp2, Ndufs4, Bcl2l11, Plast1b,
Phc2, Mapkapk5, Dnase2a, Cux2, Pcmt1, Itga11, Col6a1, Hint1, Immp2l, Mbd4, Mrc2, Tbx1, Gli1, Dnajc10, P2ry13, Arid4b, Hipk1, Paxip1, Slc27a2, Nagpa, Bsx, G3bp1, Rnaseh1, Hr, Atg7,
Gnb1, Ctnnbip1, Sorbs3, Cdkn2d, Nfat5, Hspg2, Ccm2, Uhrf1, Sh2b3, Slc26a3, Hmgb1, Ddx11, Mov10l1, Cdkn2b, Lrrk2, Chek1, Tns3, Gabpa, Rbl1, Kmt2b, Vcl, Dnm1, Uba7, Fbln5, Chd2,
Myl1, Bcl2l12, Foxn1, Lmo2, SKC6, Trp53bp1, Kcna5, Lrp8, Casp9, Aurka, Myc, G6pdx, Cdk4, Kmt5b, Ets1, Hps4, Tgfb1, Ccnf, Ing1, Hmox1, Cdc73, Ifng, Srrt, Snph, Mttp,
Ndst1, Tfrc, Traf4, Arid3b, Fancd2, Sdc1, Vti1b, Trp63, Pdia3, Itgb1, B4galt1, Nceh1, Sirt3, Cspg4, Swap70, Sdc4, Aifm1, Ptcd2, Nfkb1, Casp2, Dnmt3a, Rrn3, Irf1, Runx1, Mc1r,
Ulk1, Fgfr4, Ehd4, Unc5b, Dnmt3b, Tent2, SKC30, Mapk3, Foxd3, Ptpn13, Cd80, Bloc1s6, Rbx1, Map2k6, Prdx6, Wasl, Sat1, Ube4b, Vim, E2f7, Ash2l, Taf4, Igf2r, Rnf4, Ppargc1a,
Xbp1, Vhl, Mapk7, Cdc20, Foxa1, Gad1, Dmbt1, Thoc1, Ccni, Nudt1, Gja1, Serpine2, E2f2, Steap3, Rapgef1, Naip5, Pura, Vezt, Cltrn, Fgf2, Pik3cb, Serpinb5, Tasp1, Suds3, Ogg1,
Itga2b, Rasa1, Rest, Tab1, Tex15, Stub1, Il4, SKC31, Ctsb, Dnaja3, Alkbh2, Ehmt2, Birc5, Myo1f, Slc1a3, Dffb, Recql, Slc1a1, Cops8, Itga7, Cisd2, Eef1e1, Scmh1, Slc15a2, Pex11a,
Amhr2, Ada, Lims1, Stat5b, Tulp3, Msh2, Mmp13, Kitl, Hsp90ab1, Tbx6, Kcnip3, Tlr2, Metap2, Ybx1, Sc5d, Klf2, Icmt, Endog, Prickle1, Rpl38, Fktn, Nfkbia, Ogt, Pml, Gnl3,
Casp1, Med1, Clns1a, Adipor1, Brca1, Aqp7, Eri1, Myd88, Nck1, Hps1, Gadd45a, Map2k5, Cyct, Ttyh1, Dnm2, Sod2, Tjp2, Ccng1, Nid1, Ccna2, Dph1, Ret, Bub1b, Esrrg, Mpi,
Rassf5, Ambra1, Bdkrb2, Zyx, Slc1a2, F2r, Pggt1b, Ucp2, Scn5a, Ptrh2, EAMCD1, Ttn, Atf4, Xrcc5, Ccne1, Cdkn1a, Postn, Mnt, Baz1b, Acvr1b, Ppp3r1, Ncoa6, Shh, Tdp1, Sarm1,
Tek, Kcnq3, Gba2, Itga4, Gas6, Ercc8, Galns, Lepr, Glrx, Il6st, Rnf7, Elavl1, Gnas, Srf, Dap3, Ptprf, Smarca5, Cftr, Pink1, Lig3, Smad5, Scamp1, Stat5a, Nhej1, Tcrd,
Bcl6, Pitx2, Plk4, Zfp640, Zbtb17, Sod1, Pon1, Htatip2, Ptpra, Rtel1, Xpa, Uba3, Aldh2, Tcf3, Mapk10, SHALI2, mt-Nd6, Terf1, Tyr, Aifm2, Cacybp, XIAF3, Lats2, Fmn1, Mfn1,
Mad1l1, Mir145a, Mbd1, SHALI4, Mcm3, Mapk8ip1, Mxd3, Ung, Pax5, Zfp950, Ctnnd1, Tgm2, Bmpr1b, Gpx1, Ddx4, Mapk8, Apc, Ncstn, Nfatc3, Dctn1, Birc6, Cat, Wt1, Vcp, Prom1,
Rad54l2, Tax1bp1, Tfpi, Slc2a1, Lmnb1, Sgpl1, Rae1, Htt, Pfn2, Xrcc4, Cbfb, Bin1, Cyp2g1, Trip13, Nog, Ptk2, Tusc2, Ednrb, Hsd17b12, Fermt2, Kdr, Pisd, Tacc3, Ern1, Bloc1s4,
Mbtps1, Col13a1, P2rx7, Cstb, Zfand5, Tardbp, Ncor2, Lyr3, Foxk1, E4f1, Dnm1l, Rictor, Numa1, Rps6, Eif4ebp1, E2f3, Appl1, Meox2, Suz12, Trp73, Thap11, Lrp2, Hrk, Six1, Stk3,
Dcaf1, Klf3, Jmjd6, Spp1, Cradd, Kcnq1ot1, Pex11b, Rhob, E2f1, Mad2l1, Dffa, Itga5, Neu4, Rela, Vegfa, Tnfrsf1a, Fgfr3, Atg16l1, Myh9, Ptpn6, Kifap3, Eloa, Ccna1, Cyld, Dapk1,
Hif1an, Hbb-b1, Lig4, Icam1, Foxc1, Ncoa3, Smyd1, Igfbp1, Ptpn11, Rbl2, Syt7, Men1, Apex1, Fzr1, Fcer1g, Mterf2, Prdx2, Atg4b, Rps6kb1, Bloc1s3, Ctsd, Fn1, Foxi1, Uhmk1, Crebbp,
Jun, Kdm5a, Txnip, Cyp11b2, Btrc, Cox17, Atoh7, Cdk5rap2, Slc8a1, Gnptg, Slc7a1, Casp3, Map3k1, Vav3, Snai1, Arhgap1, Kat5, Mdc1, Ddit3, M6pr, Chdh, Lrp5, Stim2, Pik3ca, Slc26a2,
Bard1, Rbpj, Trp53, Cxcl16, Stim1, Npm1, Mcpt1, Bcl2l1, Lamp2, Ksr1, Cd79a, Mecp2, Snrpn, Ap3b1, Bace2, Setd7, Prpf19, Nkx2-5, Trip11, Irak4, Sdhd, Ager, Mus81, Ecsit, Blm,
Ncf1, Cebpd, Calr, Vdac3, Traf1, Rac1, Tpp2, Arnt2, Dkc1, Pex5, Cdh5, Rxrb, mt-Co1, Abl1, Dclre1c, scb, Rapop2, Cd19, Amn, Hdac3, Kat2a, Traip, SKC12, Arsb, Rab27a,
Tsg101, Mcm4, Mpg, Ppm1k, Col10a1, Exo1, Cited2, Nckipsd, Cenpe, A1cf, Trp53inp1, Gadd45g, Lpp, Tnfrsf18, Mael, Nox4, Ripk3, Sirt7, Casp12, Smc1a, Ltb4r1, Ercc2, Bcar1, Dym, Mir155,
Sirt6, Chmp5, Wrn, Hand1, Ucp3, Ptch1, Pax2, Aatf, Aicda, Zc3h12a, Ppp5c, Adar, Smad3, Fanca, Atp2b2, SKC9, Scn8a, Mapk12, Tradd, Hs6st1, Braf, Psen1, Bad, Poll, Enpp2,
Gnasas1, Kmt2c, Isl1, Cd34, Rpl29, Ccr7, Ank, Rpl24, Rag1, Pa2g4, Irak1, Raf1, S1pr3, Pot1a, Map3k7, Dot1l, Smad4, Smad2, Plec, Jdp2, Dicer1, Tpp1, Rcan1, Cisd1, Ercc3,
Atr, Gipc1, Tdrd9, Grem1, Rev3l, Pmp22, Cenpc1, Rad54b, Rad9b, Nlrc4, Tnip1, Parl, Ctns, Afg3l2, Lep, Cripto, Setdb1, Clcn5, Idd6, Surf1, Fancg, Txnrd1, Cyp26b1, Nqo1, Fcs2,
Cdkn2c, Tert, Dstn, Xrcc6, Tfap2a, 2610005L07Rik, Hba-a1, Raml1, Foxm1, Nos3, Mapk9, S100a4, Lmx1a, Phip, Numb, Bbc3, Dhx9, Rapop4, Gnptab, Gclm, Smdq1, Gsta4, Pot1b, Rrm2b, Ins2,
Med31, Mtfr1, Lzts1, Cd44, Intu, Atf6b

Gene set: MP0005621 abnormal cell physiology
